Gene list: site of DNA damage (GO:0090734)
Species: Caenorhabditis elegans
Database: WormEnrichr library Coexpression Predicted GO Cellular Component 2018
Set type: genes predicted for the term from their co-expression with genes already linked to it

Genes (77):
- sep-1 (Separin homolog sep-1)
- apc-10 (Anaphase-promoting complex subunit 10)
- mex-5 (Zinc finger protein mex-5)
- ntl-2.2 (NOT2/NOT3/NOT5 C-terminal domain-containing protein)
- klp-19 (Kinesin-like protein klp-19)
- nfx-1 (Transcriptional repressor NF-X1 homolog)
- glh-2 (ATP-dependent RNA helicase glh-2)
- hpr-17 (uncharacterized protein)
- fan-1 (Fanconi-associated nuclease;Fanconi-associated nuclease 1 homolog)
- spd-5 (Spindle-defective protein 5)
- npp-15 (Nuclear pore complex protein 15)
- ima-2 (Importin subunit alpha-2)
- gld-3 (Defective in germ line development protein 3)
- abi-1 (SH3 domain-containing protein)
- such-1 (Suppressor of spindle checkpoint defect 1)
- tim-1 (Protein timeless homolog)
- pold-1 (DNA polymerase delta catalytic subunit)
- drp-1 (Dynamin-1-like protein drp-1)
- cdc-25.1 (M-phase inducer phosphatase cdc-25.1)
- mre-11 (Double-strand break repair protein mre-11)
- usip-1 (U6 snRNA-specific terminal uridylyltransferase)
- meg-4 (J domain-containing protein)
- zim-3 (C2H2-type domain-containing protein)
- immt-2 (MICOS complex subunit MIC60-2)
- cep-1 (Transcription factor cep-1)
- lex-1 (Tat-binding homolog 7)
- glp-1 (glp-1/Notch intracellular domain)
- mut-7 (Exonuclease mut-7)
- hira-1 (Protein HIRA;Protein HIRA-like C-terminal domain-containing protein)
- htp-3 (HORMA domain-containing protein)
- npp-10 (Nuclear pore complex protein Nup98)
- him-18 (SAP domain-containing protein)
- ego-1 (RNA-directed RNA polymerase)
- sumv-1 (Protein sumv-1)
- him-1 (Structural maintenance of chromosomes protein 1)
- dsb-2 (Double-Strand Break factor)
- msh-2 (DNA mismatch repair proteins mutS family domain-containing protein)
- gon-14 (HAT C-terminal dimerization domain-containing protein)
- wago-1 (Argonaute protein wago-1)
- ima-1 (Importin subunit alpha-1)
- chl-1 (ATP-dependent DNA helicase chl-1)
- deps-1 (P-granule-associated protein deps-1)
- ifet-1 (Translational repressor ifet-1)
- gon-4 (GON-4-like protein)
- dna-2 (DNA replication ATP-dependent helicase/nuclease DNA2)
- tbc-2 (PH domain-containing protein)
- snpc-1.2 (SNAPc (Small Nuclear RNA Activating Complex) homolog)
- orc-1 (Origin recognition complex subunit 1)
- smc-5 (Structural maintenance of chromosomes protein 5)
- mex-6 (Zinc finger protein mex-6)
- spd-2 (Spindle-defective protein 2)
- hsr-9 (Protein hsr-9)
- rcor-1 (REST corepressor rcor-1)
- T12C9.7 (CYCLIN domain-containing protein;Cyclin-like domain-containing protein)
- apc-1 (Anaphase-promoting complex subunit 1)
- him-17 (High Incidence of Males (increased X chromosome loss))
- dgtr-1 (Acyltransferase)
- wdr-5.3 (WD repeat-containing protein wdr-5.3)
- spn-4 (RRM domain-containing protein)
- cec-10 (Chromo domain-containing protein)
- plk-1 (Serine/threonine-protein kinase plk-1)
- rad-54.L (DNA repair and recombination protein RAD54-like)
- wee-1.3 (Membrane-associated tyrosine- and threonine-specific cdc2-inhibitory kinase wee-1.3)
- glh-3 (ATP-dependent RNA helicase glh-3)
- eri-1 (3'-5' exonuclease eri-1)
- ythc-2 (putative ATP-dependent RNA helicase spindle-E)
- nop-1 (Pseudocleavage protein nop-1)
- nasp-2 (Tetratricopeptide SHNi-TPR domain-containing protein)
- rtel-1 (Regulator of telomere elongation helicase 1 homolog)
- puf-5 (Pumilio domain-containing protein 5)
- isw-1 (Chromatin-remodeling complex ATPase chain isw-1)
- pgs-1 (CDP-diacylglycerol--glycerol-3-phosphate 3-phosphatidyltransferase)
- hop-1 (Presenilin hop-1)
- puf-8 (PUM-HD domain-containing protein)
- cku-70 (Ku domain-containing protein)
- cpb-3 (Cytoplasmic polyadenylation element-binding protein 3)
- smc-6 (Structural maintenance of chromosomes protein 6 homolog smc-6)
